# mycobacterial

Organism: Homo sapiens
Source: Harmonizome dataset GeneRIF Biological Term Annotations
Set type: biological term
Association: gene-biological term associations from literature-supported statements describing functions of genes
Measurement: association by literature curation

Genes (50):
CAMP CCL4 CCR5 CD1A CD1B CD1C CD1D CD1E CFTR CORO1A CYBB DLAT ELN FCER2 FZD5 GATA2 GRK2 GSK3B HLA-DQB1 HLA-DRB1 IFNG IFNGR1 IL10 IL12B IL12RB1
IL17A IL1B IL5 ITGAM ITGAX MAPK1 MAPK3 MIR124-1 MIR124-2 MIR124-3 MYD88 NCR2 NOS2 NR1D1 P2RX7 PRKCQ PTEN SLAMF1 SLC11A1 SLPI STAT1 TLR2 TLR9 TREML1 WNT5A
